Organism: Macaca mulatta
Source: Gene Ontology annotations
Aspect: molecular function
Evidence codes: IBA biological aspect of ancestor; IEA electronic annotation

Genes annotated directly (2):
- GAD1: enables, IEA; IBA
- GAD2: enables, IBA; IEA

GO term: glutamate decarboxylase activity
Catalysis of the reaction: L-glutamate = 4-aminobutanoate + CO2.
Identifier: GO:0004351
Parent terms: is a carboxy-lyase activity
